# HP_TACHYCARDIA

Organism: Homo sapiens
Source: MSigDB 2026.2.Hs, Human Phenotype Ontology

Tachycardia. A rapid heartrate that exceeds the range of the normal resting heartrate for age. [https://orcid.org/0000-0002-0736-9199]

Members (170):
NAA10, TLL1, RYR1, LAMP2, KDM2B, MYRF, NDUFB11, SFTPB, CPT2, PLXND1, CACNA2D1, CAVIN1, MAX, IRF4, VPS33A, RYR2, MYH6, GYG1, JUP, CPOX, SFTPC, ABCC9, CALM1, MYZAP, FH,
LDB3, CAP2, NUP155, TNNI3K, NAXD, PPP1R13L, SLC12A3, ABCC6, TPM3, LMNA, KCND3, FBXL4, KCNJ5, SCN3B, KCNJ11, MMACHC, MYPN, CDH2, ASXL1, JPH2, BAG5, SCNN1A, AKAP9, DLST, PRORP,
KIF1B, TRPM4, TECRL, KCNJ2, EMD, ACTC1, HNF4A, CACNA1S, MT-CYB, SCN9A, MYH7, KCNJ8, DSP, HLA-DRB1, KYNU, SLC25A20, HMBS, SLC16A2, TPM1, MYL2, HCN4, FBP1, TSHR, CUBN, TBX20,
RHAG, RFC4, PRNP, TMEM43, MYOZ2, SDHA, DST, SCN10A, PKP2, CSF2RB, AMN, SLC19A2, SLC25A11, TGFB3, CSRP3, GATA6, KCNJ18, COX7B, PGM1, THRB, SRSF2, ABCA3, BANF1, KCTD1, CTNNA3,
RANGRF, HNF1A, CSF2RA, ARSB, FLAD1, RHD, SCN5A, UCP2, SDHD, PEX5, POPDC2, TRDN, KIT, SCN1B, CACNA1C, PYGM, RHCE, NRAP, EPAS1, GAA, PPOX, KCNE3, NEXN, CNBP, DEPDC5,
BMP2, SEMA3A, ALPK3, ACTN2, PRDX1, MDH2, SLMAP, SRY, RET, DSG2, SDHB, TANGO2, CACNB2, ABCC8, NKX2-5, TBX5, KCNE5, HCCS, NF1, CRELD1, GATA4, SDHAF2, TTN, CITED2, ECE1,
VHL, FMO3, SPRED1, TET2, SCN2B, DNMT3A, NPPA, TMEM127, CRYAB, GNAI2, LMOD2, ELP1, SDHC, ZNF699, ACADVL, BTNL2, CASQ2, TPM2, CALM2, GPD1L

Exact source: HP:0001649
